pyruvate decarboxylation to acetyl-CoA
Mus musculus, Gene Ontology annotations

The chemical reactions and pathways resulting in the formation of acetyl-CoA from pyruvate.  In most organisms, this pathway links glycolysis to the TCA cycle, by a series of three reactions carried out by a multisubunit complex called the 'pyruvate dehydrogenase complex', even though pyruvate dehydrogenase activity describes only one of those reactions. The combination of the three reactions can be summarized as: pyruvate + coenzyme A + NAD+ -> acetyl-CoA + CO2 + NADH.

Identifier: GO:0006086
Synonyms: acetyl-CoA anabolism from pyruvate; acetyl-CoA biosynthetic process from pyruvate; acetyl-CoA formation from pyruvate; acetyl-CoA synthesis from pyruvate; oxidative decarboxylation of pyruvate; pyruvate dehydrogenase pathway
Parent terms: is a acetyl-CoA biosynthetic process; is a pyruvate metabolic process; part of aerobic respiration
Aspect: biological process
Evidence codes: IBA biological aspect of ancestor; IC inferred by curator; IEA electronic annotation; IMP mutant phenotype; ISO sequence orthology; ISS sequence or structural similarity

Genes annotated directly (9):
- Dlat (dihydrolipoamide S-acetyltransferase): acts upstream of or within, IC PMID:12108679; ISO | involved in, IMP PMID:27621431; IEA; ISS; IBA; 1 more
- Pdhb (pyruvate dehydrogenase (lipoamide) beta): acts upstream of or within, ISO | involved in, IMP PMID:17314311; IMP PMID:27621431; IEA; ISS; 3 more
- Pdha1 (pyruvate dehydrogenase E1 alpha 1): acts upstream of or within, IMP (occurs in cardiac muscle tissue) PMID:18586888; IMP (occurs in skeletal muscle) PMID:18586888 | involved in, IMP PMID:17314311; IMP PMID:27621431; IEA; ISS; 2 more
- Dld (dihydrolipoamide dehydrogenase): acts upstream of or within, IC (occurs in liver) PMID:9405644; ISO | involved in, IMP PMID:9405644; ISS; ISO; IEA
- Pdha2 (pyruvate dehydrogenase E1 alpha 2): acts upstream of or within, ISO | involved in, IEA; ISS; IBA; ISO; 1 more
- Vdac1 (voltage-dependent anion channel 1): involved in, ISO PMID:8726225
- Pdhx (pyruvate dehydrogenase complex, component X): acts upstream of or within, ISO | involved in, IEA; ISO; ISO PMID:25356417; ISO PMID:25525879
- Mpc1 (mitochondrial pyruvate carrier 1): acts upstream of or within, IC PMID:22628554; IMP PMID:22628558 | involved in, IMP PMID:22628558
- Mpc2 (mitochondrial pyruvate carrier 2): acts upstream of or within, IMP PMID:22628558; IMP PMID:24910426 | involved in, IMP PMID:22628558
